Organism: Homo sapiens
Source: miEAA, miRTarBase mature

microRNAs (68):
hsa-miR-106a-5p, hsa-miR-106b-5p, hsa-miR-1200, hsa-miR-1283, hsa-miR-1304-3p, hsa-miR-1305, hsa-miR-148b-5p, hsa-miR-154-5p, hsa-miR-17-5p, hsa-miR-1976, hsa-miR-20a-5p, hsa-miR-20b-5p, hsa-miR-302a-3p, hsa-miR-302b-3p, hsa-miR-302c-3p, hsa-miR-302d-3p, hsa-miR-302e, hsa-miR-3160-3p, hsa-miR-335-3p, hsa-miR-3613-3p, hsa-miR-3664-5p, hsa-miR-372-3p, hsa-miR-373-3p, hsa-miR-382-5p, hsa-miR-383-5p,
hsa-miR-4277, hsa-miR-4279, hsa-miR-4324, hsa-miR-4438, hsa-miR-4487, hsa-miR-4714-3p, hsa-miR-4722-3p, hsa-miR-4731-5p, hsa-miR-4797-5p, hsa-miR-498-5p, hsa-miR-5007-5p, hsa-miR-5089-5p, hsa-miR-512-3p, hsa-miR-519d-3p, hsa-miR-520a-3p, hsa-miR-520b-3p, hsa-miR-520c-3p, hsa-miR-520d-3p, hsa-miR-520e-3p, hsa-miR-526b-3p, hsa-miR-544b, hsa-miR-548ac, hsa-miR-548az-5p, hsa-miR-548bb-3p, hsa-miR-548d-3p,
hsa-miR-548h-3p, hsa-miR-548t-5p, hsa-miR-548z, hsa-miR-558, hsa-miR-5589-5p, hsa-miR-584-3p, hsa-miR-607, hsa-miR-619-5p, hsa-miR-6504-3p, hsa-miR-6506-5p, hsa-miR-660-3p, hsa-miR-6727-3p, hsa-miR-6747-3p, hsa-miR-6807-5p, hsa-miR-6869-5p, hsa-miR-6874-3p, hsa-miR-7151-3p, hsa-miR-93-5p

microRNA set: PCNX2
